Organism: Homo sapiens
Source: Gene Ontology annotations
Aspect: molecular function
Evidence codes: IEA electronic annotation; IPI physical interaction; ISS sequence or structural similarity

Genes annotated directly (2):
- KLRD1 (killer cell lectin like receptor D1): enables, IPI with HLA-E PMID:25631937
- CYRIB (CYFIP related Rac1 interactor B): enables, ISS; IEA

Complexes and other annotated entities (1):
- CD94-NKG2A natural killer receptor complex: enables, IPI PMID:18448674

GO term: MHC class Ib protein binding, via antigen binding groove
Binding to a major histocompatibility complex class Ib molecules via the antigen binding groove.
Identifier: GO:0023030
Parent terms: is a MHC class Ib protein binding; part of MHC class Ib protein complex binding
